Gene list: Erythrocyte Indices
Species: Homo sapiens
Database: Enrichr library PhenGenI Association 2021
Set type: genes mapped to variants associated with a trait
Resource: https://www.ncbi.nlm.nih.gov/gap/phegeni

Genes (830):
AADACL2-AS1, AARS2, ABO, ACSM6, ACTBP8, ACTG1P13, ACTG1P14, ADAM30, ADAMTS18, ADAMTS9, ADAMTS9-AS2, ADGRB3, ADGRF1, ADGRF5, ADRA1B, ADRB1, AGAP1, AKAP8P1, AKR1B10P2, ALDH2, ALX4, ANK1, ANKS1B, ANO1, ANO4,
ANO6, ANXA2P3, AOAH-IT1, APOOP5, AQP4, ARHGAP15, ARHGAP16P, ARID1B, ARIH2P1, ARK2N, ARL2BPP8, ARSB, ASB2, ASPDH, ASS1P10, ASS1P11, ATP2A3, ATP2B4, ATP5MC1P5, ATP5PBP6, ATP5PBP7, ATP6V1B2, ATP6V1E1P2, ATP6V1G1P7, ATP6V1G3,
ATP8A2P1, ATXN7L3B, ATXN8OS, AVL9, AXIN1, AXIN2, BABAM2, BANF2, BANK1, BICC1, BNIP3L, BNIP3P1, BNIP3P34, BORCS5, BRINP1, BTF3P7, BTF3P9, BTRC, C2CD4B, C2CD4C, C6orf118, CAB39L, CACNA1C, CACNA1I, CALHM6,
CAMKMT, CAPN15, CARD16, CARTPT, CASC17, CASP1P2, CASP3, CASP7, CBX3P9, CCDC102B, CCDC162P, CCDC71L, CCDC85A, CCN4, CCND2, CCND3, CCNH, CCNQP1, CCR6, CD200R1, CD200R1L, CDCA7, CDH11, CDH13, CDH23,
CDH9, CDK1, CDK13, CDK5P1, CDT1, CDYL2, CENPC, CEP120, CEP128, CEP57L1, CEP63, CFAP251, CHADL, CHAF1A, CHCHD4P2, CHRNB3, CHST11, CHURC1-FNTB, CITED2, CLDN20, CLNK, CLSTN2, CLUH, CLVS1, CMC2,
CMTM8, CNOT4P1, CNR1, CNTN5, CNTN6, CNTNAP5, COL22A1, COL8A1, CPVL, CREB1, CRIPT, CSF3R, CSMD1, CSN1S1, CSRP3, CTBP2, CTBP2P4, CTNNA3, CUBN, CUBNP2, CUX2, CWC22, CXXC4, CYCSP22, CYP2C8,
CYP51A1P1, DAO, DAZL, DBF4P1, DCHS1, DDHD1, DENND4A, DGKB, DGUOK-AS1, DHX33, DLG2, DMRT1, DNAJA1P4, DOCK1, DPP6, DPYD, DPYSL2, DSC3, DSE, DTNA, DYSF, EBAG9, EBF3, EEF1A1P22, EEF1A1P35,
EIF2S2P7, EIF4BP1, EMC2, ENTHD1, EOMES, EP300, EPHA7, ERAL1, ERBB3, ERC2, ESF1, ETS1, EWSAT1, EXT2, F13A1, FAHD2P1, FAM171A1, FAM184A, FAM222B, FAM234A, FAM32DP, FAR2, FARP1, FBLN2, FBXL21P,
FBXO33, FBXO7, FGF14, FGF18, FGFR3P2, FMN1, FMO7P, FNBP1L, FNBP1P1, FNTB, FOXK1, FRK, FRMD4A, FRS2, FSTL4, FSTL5, FTH1P2, FTH1P5, FTLP8, FUNDC2P2, FYB1, FZD6, G6PD, GABBR2, GADD45G,
GALNS, GALNT13, GALNTL6, GCDH, GDNF, GEM, GLCE, GLDC, GLIS3, GLRA3, GLT8D2, GLYATL1, GLYATL1P2, GLYR1, GNPATP, GOLGA2P9, GOT1, GPC6, GPLD1, GPR31, GRB14, GRIK2, GRIP1, GRXCR1, GTF3AP4,
GUSBP8, GYPC, H1-4, H1-6, H2AC17, H2AC6, H2BC17, H2BC4, HAVCR1P1, HBA1, HBB, HBBP1, HBD, HBE1, HBG1, HBG2, HBZ, HBZP1, HEYL, HFE, HGF, HHAT, HMGB1P1, HMGB3P26, HMGN2P11,
HMGN2P6, HNF1B, HNRNPA1L3, HNRNPA1P24, HNRNPA1P38, HNRNPA1P8, HNRNPCP9, HPCAL1, HRAT17, HSPA9P2, IBA57, IFITM8P, IFNB1, IFNL3P1, IFNW1, IFTAP, ILDR2, INPP5F, INTS14, IRF2, IRX2-DT, ISCA1P2, ISCA1P3, ITGBL1, IZUMO3,
JKAMPP1, JOSD2, JPH3, KBTBD12, KCMF1, KCNC2, KCNH8, KCNJ1, KCNJ5, KCNJ6, KCNK9, KCNMA1, KCNN2, KCNQ3, KCTD9P5, KDM5B, KIAA0087, KIRREL3, KIT, KLF6, KRT18P50, L3MBTL2, LBX1-AS1, LECT2, LHPP,
LINC-ROR, LINC00290, LINC00308, LINC00367, LINC00368, LINC00494, LINC00554, LINC00578, LINC00613, LINC00628, LINC00645, LINC00662, LINC00703, LINC00870, LINC00885, LINC00906, LINC00993, LINC01019, LINC01152, LINC01257, LINC01446, LINC01588, LINC02911, LOC100144595, LOC100505736,
LOC100505851, LOC100507053, LOC100507424, LOC101926967, LOC101927504, LOC101927676, LOC101927763, LOC101928047, LOC101928368, LOC101929660, LOC102724710, LOC284241, LOC339059, LOC339529, LOC643339, LOC730100, LRFN2, LRFN5, LRRC4C, LSM5, LSP1P3, LUC7L, LY86, LYPLAL1, MAEL,
MAGI1, MAGI2, MAIP1, MANCR, MANEA, MAP1B, MAP3K7, MAPK6P2, MAPRE1P2, MARCHF8, MARK1, MAST1, MAX, MDGA2, ME3, MECOM, MED30, MEF2C-AS1, MEGF10, MEX3C, MGLL, MGMT, MID1, MIR1297, MIR1302-4,
MIR1302-7, MIR216B, MIR302F, MIR3151, MIR3156-1, MIR3660, MIR3662, MIR3685, MIR4643, MIR4704, MIR548AD, MIR548P, MIR548X2, MIR6854, MIR921, MIR924HG, MOSPD3, MPHOSPH6, MRGPRX2, MRPL11P3, MRPS35P1, MRPS35P2, MRPS36P1, MRPS36P3, MRPS36P6,
MS4A6A, MTCL1P1, MTND4P3, MTND5P5, MX2, MYB, MYO16, MYO1D, MYO3B, NAMPT, NAP1L4, NAV2, NAV3, NBEA, NCOA4, NDN, NDUFA12P1, NEDD1, NELL1, NFASC, NFATC1, NKX2-3, NME4, NOSTRIN, NOTCH2P1,
NOVA1, NOX3, NPAS2, NPM1, NPM1P18, NPM1P47, NPRL3, NR5A2, NRG3, NRIP1, NRN1, NUAK1, NUDCD1, NUDT7, NUP205, NXPE4, ODF1, OLAH, OPCML, OR10Z1, OR2L13, OR51A10P, OR51A3P, OR51A6P, OR51A8P,
OR51B6, OR51D1, OR51F1, OR51F2, OR51G1, OR51G2, OR51H1, OR51H2P, OR51I1, OR51I2, OR51J1, OR51K1P, OR51M1, OR51N1P, OR51P1P, OR51Q1, OR51S1, OR51T1, OR51V1, OR52B3P, OR52B4, OR52B5P, OR52D1, OR52E1, OR52E2,
OR52E3P, OR52E4, OR52E5, OR52E6, OR52E7P, OR52E8, OR52H1, OR52H2P, OR52I1, OR52I2, OR52J2P, OR52J3, OR52L2P, OR52N2, OR52R1, OR52S1P, OR52Y1P, OR52Z1, OR56A7P, OR8A2P, OR8B8, OR9G1, OSBPL6, OSTF1, OTOG,
OTULIN, OTX2-AS1, OTX2P1, PACRG, PALLD, PAPSS1, PARD3, PARP1P1, PARVB, PAWRP1, PCAT18, PCCA, PCDH15, PCNX2, PDGFRA, PDGFRL, PGM1, PHTF2, PI4KB, PIEZO1, PIGH, PIK3C2G, PIP5K1A, PITRM1-AS1, PLCL2,
PLEKHS1, PLS1, PLXNC1, PLXND1, PNMA2, PODXL, PPFIBP2, PPIAP24, PPL, PPM1H, PPP1R15B, PPP3CA, PRDM16, PRELID2, PRELID3BP1, PRICKLE2, PRICKLE2-AS3, PRKG1, PRKN, PRMT2, PRPS1P1, PRSS23, PTBP2, PTCHD3P3, PTP4A1P4,
PTPN2, PTPRC, PTPRQ, PTPRT, PURPL, PWRN2, PXDNL, QKI, R3HDM2P2, RAG1, RANP7, RASGRF2, RBFOX1, RBM38, RBM47, RBMX2P4, RBPMS, RCL1, RERGL, RETREG1, RHOBTB1, RHOBTB2, RIN2, RNA5SP173, RNA5SP208,
RNA5SP357, RNA5SP358, RNA5SP430, RNA5SP470, RNA5SP486, RNA5SP93, RNF144B, RNF150, RNF182, RNF2P1, RNGTT, RNPS1P1, RNU4ATAC2P, RNU7-18P, ROBO2, ROR1, RPL10AP9, RPL12P40, RPL17P35, RPL18P9, RPL19P16, RPL21P72, RPL23P11, RPL26P21, RPL29P26,
RPL29P27, RPL31P31, RPL31P35, RPL31P58, RPL32P9, RPL34P33, RPL35AP20, RPL36P1, RPL36P14, RPL4P5, RPL5P7, RPL6P23, RPL7AP56, RPL7P28, RPL7P30, RPL7P45, RPS14P7, RPS14P9, RPS15AP20, RPS15AP34, RPS23P3, RPS23P4, RPS26, RPS26P30, RPS26P45,
RPS26P6, RPS27P11, RPS2P21, RPS2P25, RPS2P27, RPS3AP46, RPS6P20, RPS9P3, RPSAP3, RPSAP40, RSPH1, RTN3P1, RWDD4P2, RYBP, RYR3, S100B, SALL4P5, SAMD11P1, SBNO2, SDCBPP2, SDHAP3, SEC24D, SEC61G, SEPHS2, SERAC1,
SERBP1, SERGEF, SESN3, SFRP1, SGMS2, SH3BP4, SLC12A7, SLC16A9, SLC17A1, SLC17A3, SLC25A1P5, SLC25A37, SLC25A5P2, SLC25A5P5, SLC30A8, SLC37A1, SLC39A11, SLC39A8, SLC60A1, SLIT3, SMARCE1P4, SMG5, SMG9, SMIM19, SNORA28,
SNORA55, SNORD138, SNORD3F, SNRPEP6, SNRPEP8, SNRPFP3, SNX10, SNX5, SOAT2, SOCS5, SOX13, SPATS1, SPATS2L, SPCS3, SPMAP2, SPTA1, SRRM1P2, SRSF1P1, SS18L2P2, SSTR1, SSU72L2, SSU72P6, ST6GALNAC2P1, STAG3L4, STARD4-AS1,
STXBP6, STYXL2, SULT1E1, SUMO2P20, SV2C, SYBU, SYCE2, SYCN, SYNE1, SYNPR, SYT1, SYTL2, TACR3, TAF8, TAFA5, TCF12, TCF7L1, TDRP, TENM1, TERF1P3, TERT, TET3, TFAM, TFR2, TFRC,
TGFB2, TGFBI, TGFBR3, THRB, THSD4, TIMM23, TM7SF3, TMCC1, TMEM161B, TMEM248, TMEM74, TMEM79, TMEM97P2, TMPRSS6, TNFRSF10B, TNIK, TNR, TNRC6B, TPT1P9, TRAPPC3L, TRHDE, TRHR, TRIM34, TRIM6-TRIM34, TRIM68,
TSHZ2, TSN, TSPAN8, TTC6, TUBB8P10, TUBBP3, TUSC1, TXNP1, TYMP, UBA52P9, UBE2V1P5, UBL5P1, UBN1, UBQLN3, UBQLNL, UBTF, UGGT1, UMAD1, UNC13A, UNC5CL, UNQ6494, UQCRFS1, USH2A, VASH1, VAT1L,
VEGFC, VN1R87P, VPS72, VSTM2A-OT1, VTI1BP3, WDR11, WDR7, WDR72, WNT3, WWTR1, XPO7, YEATS4, YPEL2, YTHDC2, YTHDF3, YWHAQP1, YWHAZ, ZDHHC13, ZDHHC19, ZFPM2, ZMAT4, ZNF254, ZNF286B, ZNF385D, ZNF703,
ZNF723, ZNF726, ZNF728, ZNF848P, ZZEF1
